Organism: Drosophila melanogaster
Source: Gene Ontology annotations
Aspect: biological process
Evidence codes: IBA biological aspect of ancestor; IMP mutant phenotype; NAS non-traceable author statement

Genes annotated directly (1):
- Gad1 (Glutamic acid decarboxylase 1): involved in, NAS PMID:11753421; IMP PMID:12603819; IBA

GO term: GABA biosynthetic process
The chemical reactions and pathways resulting in the formation of gamma-aminobutyric acid (GABA, 4-aminobutyrate), an amino acid which acts as a neurotransmitter in some organisms.
Identifier: GO:0009449
Synonyms: 4-aminobutanoate biosynthesis; 4-aminobutanoate biosynthetic process; 4-aminobutyrate biosynthesis; 4-aminobutyrate biosynthetic process; GABA biosynthesis; gamma-aminobutyric acid anabolism
Parent terms: is a amino acid biosynthetic process; is a non-proteinogenic amino acid biosynthetic process
